Organism: Homo sapiens
Source: Harmonizome dataset DisGeNET Gene-Disease Associations
Set type: disease
Association: gene-disease associations curated from genetic association studies
Measurement: genetic association by data aggregation from genome-wide association and other genetic association studies

Genes (28):
- TCN1 (transcobalamin 1)
- CBLIF (cobalamin binding intrinsic factor)
- MTR (5-methyltetrahydrofolate-homocysteine methyltransferase)
- TCIM (transcriptional and immune response regulator)
- NUCB2 (nucleobindin 2)
- MTHFR (methylenetetrahydrofolate reductase)
- HAMP (hepcidin antimicrobial peptide)
- CFL1 (cofilin 1)
- CUBN (cubilin)
- LRP2 (LDL receptor related protein 2)
- CALR (calreticulin)
- SLC19A2 (solute carrier family 19 member 2)
- MMD (monocyte to macrophage differentiation associated)
- MVK (mevalonate kinase)
- ABCD4 (ATP binding cassette subfamily D member 4)
- CD40LG (CD40 ligand)
- HCFC1 (host cell factor C1)
- BBS1 (Bardet-Biedl syndrome 1)
- AMN (amnion associated transmembrane protein)
- TCN2 (transcobalamin 2)
- FUT2 (fucosyltransferase 2 (H blood group))
- CD320 (CD320 molecule)
- PPBP (pro-platelet basic protein)
- KCTD10 (potassium channel tetramerization domain containing 10)
- THAP11 (THAP domain containing 11)
- MUC1 (mucin 1, cell surface associated)
- ZDHHC24 (zDHHC palmitoyltransferase 24)
- MMACHC (metabolism of cobalamin associated C)

Set: Vitamin B 12 Deficiency
Link: https://www.disgenet.org/browser/0/1/0/C0042847
